Gene list: Tryptophan metabolism
Species: Saccharomyces cerevisiae
Database: YeastEnrichr library KEGG 2019
Set type: genes taking part in a curated pathway

Genes (19):
- AMD2 (putative amidase)
- ERG10 (acetyl-CoA C-acetyltransferase)
- BNA1 (3-hydroxyanthranilate 3,4-dioxygenase)
- CTA1 (catalase A)
- KGD2 (dihydrolipoyl transsuccinylase)
- ALD6 (aldehyde dehydrogenase (NADP(+)) ALD6)
- BNA7 (arylformamidase)
- BNA4 (kynurenine 3-monooxygenase)
- LPD1 (dihydrolipoyl dehydrogenase)
- BNA3 (kynurenine--oxoglutarate transaminase)
- BNA5 (kynureninase)
- IRC15 (Irc15p)
- HFD1 (hexadecenal dehydrogenase)
- DIT2 (putative cytochrome P450)
- ALD5 (aldehyde dehydrogenase (NAD(P)(+)) ALD5)
- CTT1 (catalase T)
- ARO8 (bifunctional 2-aminoadipate transaminase/aromatic-amino-acid:2-oxoglutarate transaminase)
- BNA2 (dioxygenase BNA2)
- ALD4 (aldehyde dehydrogenase (NADP(+)) ALD4)
